Organism: Candida albicans SC5314
Source: Candida Genome Database phenotype annotations

Genes whose perturbation gives this phenotype (1):
- CMP1 (calcineurin catalytic subunit A): null, homozygous diploid, classical genetics PMID:12753189

Phenotype: resistance to chemicals: decreased (pradimycin)
Parent terms: is a resistance to chemicals: decreased
